Disease: nephrotic syndrome type 21
Species: Xenopus tropicalis
Database: Alliance of Genome Resources disease annotations
Description: A familial nephrotic syndrome characterized by onset of rapidly, progressive kidney dysfunction in the first year of life, proteinuria, and diffuse mesangial sclerosis that has material basis in homozygous or compound heterozygous mutation in the AVIL gene on chromosome 12q14.1.
Identifier: DOID:0112267
Synonyms: AVIL-RELATED CONDITION; NPHS21
Parent terms: is a autosomal recessive disease; is a familial nephrotic syndrome
Evidence codes: IEA electronic annotation

Associated genes (1):
- avil (advillin): implicated via orthology, IEA based on AVIL (Hsa)
